Gene list: mesothelioma
Species: Homo sapiens
Database: Harmonizome dataset PhosphoSitePlus Phosphosite-Disease Associations
Description: A usually malignant and aggressive neoplasm of the mesothelium which is often associated with exposure to asbestos.. A tumor derived from mesothelial tissue (peritoneum, pleura, pericardium). It appears as broad sheets of cells, with some regions containing spindle-shaped, sarcoma-like cells and other regions showing adenomatous patterns. Pleural mesotheliomas have been linked to exposure to asbestos. (Dorland, 27th ed) (Experimental Factor Ontology, EFO_0000588)
Set type: disease
Association: protein-disease associations where mutation of phosphosite on protein is implicated in disease
Measurement: association by literature curation

Genes (1):
NF2
